Phenotype: decreased rate of phototaxis
Species: Drosophila melanogaster
Database: FlyBase phenotype annotations (phenotypic class, or the anatomical structure affected)
Description: Phenotype that is a decrease in any kind of rate (e.g. speed, frequency) of phototaxis (GO:0042331). 'phototaxis' is defined as: 'The directed movement of a motile cell or organism in response to light.'
Identifier: FBcv:0007510
Synonyms: reduced rate of phototaxis
Parent terms: is a abnormal phototaxis
Aspect: phenotypic class

Genes whose perturbation gives this phenotype (3):
- e (ebony): e<mCherry.X> (adult stage) PMID:36288320
- tadr (torn and diminished rhabdomeres): tadr<2> (adult stage) PMID:35229720
- Hdc (Histidine decarboxylase): Hdc<P217> (adult stage) PMID:36288320
